Gene set: MP_ABNORMAL_INHIBITORY_POSTSYNAPTIC_CURRENT_FREQUENCY
Species: Mus musculus
Database: MSigDB 2026.2.Mm, Mammalian Phenotype Ontology
Description: any anomaly in the number of occurrences of inhibitory postsynaptic currents per unit time
Exact source: MP:0031751

Members (10):
- Ajap1 (adherens junction associated protein 1)
- Bdnf (brain derived neurotrophic factor)
- Chrna4 (cholinergic receptor, nicotinic, alpha polypeptide 4)
- Baiap3 (BAI1-associated protein 3)
- Bex3 (brain expressed X-linked 3)
- Doc2b (double C2, beta)
- Fgf13 (fibroblast growth factor 13)
- Dlx6os1 (distal-less homeobox 6, opposite strand 1)
- Dcx (doublecortin)
- Cspg5 (chondroitin sulfate proteoglycan 5)
